# collagen receptor activity

Organism: Canis lupus familiaris
Source: Gene Ontology annotations
Aspect: molecular function
Evidence codes: IBA biological aspect of ancestor; IEA electronic annotation

Combining with a collagen and transmitting the signal from one side of the membrane to the other to initiate a change in cell activity.

Genes annotated directly (4):
- GP6 (glycoprotein VI platelet): enables, IEA
- ITGA11 (integrin subunit alpha 11): enables, IEA
- ITGA2 (integrin subunit alpha 2): enables, IEA
- OSCAR (osteoclast associated Ig-like receptor): enables, IBA; IEA

Further genes annotated to more specific terms (2):
DDR1, DDR2

Identifier: GO:0038064
Synonyms: transmembrane collagen receptor activity
Parent terms: is a transmembrane signaling receptor activity
Child terms with annotated genes: protein tyrosine kinase collagen receptor activity (2)
